Organism: Homo sapiens
Source: DisGeNET, all sources
Class: Disease or Syndrome

Score below 0.1, mostly text-mined (37):
CSF2 LAMC2 ASIC1 APOE MS4A1 CD86 CD40LG CD74 CHI3L1 COL9A3 DDT DPP6 ATN1 EPO HNRNPA1 MBP MGAT5 MIF MMP9 MOG MPO NEFL PRB1 RELA SLC16A1
SYT1 SNPH DGCR2 CXCL13 ICOS IL21R KRT20 IL21 GORASP1 WNK1 CD200R1 TGM6

Disease: Progressive multiple sclerosis
UMLS: C1095979
